MutLgamma complex
Rattus norvegicus, Gene Ontology annotations

A heterodimer involved in the recognition of base-base and small insertion/deletion mismatches. In S. cerevisiae the complex consists of two subunits, Mlh1 and Mlh3.

Identifier: GO:0097587
Parent terms: is a mismatch repair complex
Aspect: cellular component
Evidence codes: IEA electronic annotation; ISO sequence orthology

Genes annotated directly (2):
- Mlh1 (mutL homolog 1): part of, ISO
- Mlh3 (mutL homolog 3): part of, IEA; ISO
